Organism: Caenorhabditis elegans
Source: Gene Ontology annotations
Aspect: molecular function
Evidence codes: IBA biological aspect of ancestor; IEA electronic annotation

Genes annotated directly (2):
- nkat-3 (Aminotransferase class I/classII large domain-containing protein): enables, IBA; IEA
- nkat-1 (Aminotransferase class I/classII large domain-containing protein): enables, IBA; IEA

GO term: L-kynurenine:2-oxoglutarate transaminase activity
Catalysis of the reaction: 2-oxoglutarate + L-kynurenine = H2O + kynurenate + L-glutamate. The product 4-(2-aminophenyl)-2,4-dioxobutanoate is converted into kynurenate by a spontaneous reaction. Also acts on 3-hydroxykynurenine to form xanthurenate.
Identifier: GO:0016212
Synonyms: kynurenine-oxoglutarate aminotransferase activity; kynurenine-oxoglutarate transaminase activity
Parent terms: is a transaminase activity
